# GO0043547 positive regulation of gtpase activity

Organism: Homo sapiens
Source: miEAA, miRWalk GO mature

microRNAs (69):
hsa-miR-335-5p, hsa-miR-93-3p, hsa-miR-20a-3p, hsa-miR-155-5p, hsa-miR-124-3p, hsa-miR-34a-5p, hsa-miR-30c-5p, hsa-miR-181a-5p, hsa-miR-126-3p, hsa-miR-196b-5p, hsa-miR-193b-3p, hsa-miR-26b-5p, hsa-miR-16-5p, hsa-miR-18a-3p, hsa-miR-103a-3p, hsa-miR-769-3p, hsa-miR-221-3p, hsa-let-7b-5p, hsa-miR-504-5p, hsa-miR-149-5p, hsa-miR-877-3p, hsa-miR-1-3p, hsa-miR-32-5p, hsa-miR-128-3p, hsa-miR-20a-5p,
hsa-miR-125b-5p, hsa-let-7e-5p, hsa-miR-197-3p, hsa-miR-92b-3p, hsa-miR-615-3p, hsa-miR-324-3p, hsa-miR-744-5p, hsa-miR-146a-5p, hsa-miR-192-5p, hsa-miR-93-5p, hsa-miR-29b-3p, hsa-miR-215-5p, hsa-miR-21-5p, hsa-miR-22-3p, hsa-miR-877-5p, hsa-miR-296-3p, hsa-miR-17-5p, hsa-miR-130b-3p, hsa-miR-23b-3p, hsa-miR-98-5p, hsa-miR-132-3p, hsa-miR-320a-3p, hsa-miR-320c, hsa-miR-484, hsa-miR-30c-2-3p,
hsa-miR-142-3p, hsa-miR-30d-5p, hsa-miR-133a-3p, hsa-miR-18a-5p, hsa-miR-1226-3p, hsa-miR-30a-5p, hsa-miR-9-5p, hsa-miR-24-3p, hsa-miR-186-5p, hsa-miR-183-5p, hsa-miR-100-5p, hsa-miR-92a-3p, hsa-miR-205-5p, hsa-miR-1180-3p, hsa-miR-423-5p, hsa-miR-423-3p, hsa-miR-122-5p, hsa-miR-10a-5p, hsa-miR-324-5p
